# H3K27me3 CH12.LX mm9

Organism: Mus musculus
Source: Enrichr library ENCODE Histone Modifications 2015
Set type: genes marked by a histone modification in a cell type, from ChIP-seq
Resource: http://genome.ucsc.edu/ENCODE/downloads.html

Genes (2616):
0610038B21Rik, 0610043K17Rik, 1500009L16Rik, 1500011B03Rik, 1600029O15Rik, 1700001J03Rik, 1700001O22Rik, 1700003E16Rik, 1700009J07Rik, 1700012D01Rik, 1700012I11Rik, 1700018B08Rik, 1700018F24Rik, 1700020A23Rik, 1700021N21Rik, 1700022E09Rik, 1700025B11Rik, 1700025G04Rik, 1700026D11Rik, 1700026F02Rik, 1700027F09Rik, 1700028J19Rik, 1700029J03Rik, 1700030F04Rik, 1700030M09Rik,
1700031A10Rik, 1700031F05Rik, 1700039E22Rik, 1700051A21Rik, 1700055C04Rik, 1700060C20Rik, 1700069P05Rik, 1700088E04Rik, 1700092C10Rik, 1700092K14Rik, 1700120G07Rik, 1810008I18Rik, 1810010H24Rik, 1810053B23Rik, 1810065E05Rik, 2210409E12Rik, 2300002M23Rik, 2310015D24Rik, 2310022B05Rik, 2310030G06Rik, 2410017I17Rik, 2610035D17Rik, 2810025M15Rik, 2810029C07Rik, 2810459M11Rik,
2900041M22Rik, 2900092C05Rik, 3110021A11Rik, 3110082J24Rik, 3930402G23Rik, 4632428C04Rik, 4732490B19Rik, 4833427F10Rik, 4921524J17Rik, 4930417O22Rik, 4930433I11Rik, 4930442J19Rik, 4930453H23Rik, 4930455F16Rik, 4930461G14Rik, 4930465K10Rik, 4930471G03Rik, 4930483K19Rik, 4930512B01Rik, 4930529L06Rik, 4930543E12Rik, 4930556M19Rik, 4930563E18Rik, 4930563E22Rik, 4931429L15Rik,
4931431B13Rik, 4932412D23Rik, 4932416K20Rik, 4933405E24Rik, 4933407G14Rik, 4933411K16Rik, 4933412E12Rik, 4933429K18Rik, 4933433H22Rik, 4933440M02Rik, 5031439G07Rik, 5033404E19Rik, 5430403N17Rik, 5530401A14Rik, 5730403I07Rik, 5730460C07Rik, 6030466F02Rik, 7420700N18Rik, 7530416G11Rik, 8030423F21Rik, 8430437L04Rik, 9030204H09Rik, 9030404E10Rik, 9130019P16Rik, 9430038I01Rik,
9430069I07Rik, 9430091E24Rik, 9530002B09Rik, 9530027J09Rik, 9830166K06Rik, 9930012K11Rik, a, A330032B11Rik, A330070K13Rik, A4gnt, A530013C23Rik, A630010A05Rik, A630023A22Rik, A930004D18Rik, AA536875, AA619741, Aadacl3, Abca1, Abca15, Abca16, Abca5, Abcb9, Abcg5, Abcg8, Abhd15,
Abhd3, Abhd8, Abtb1, Abtb2, Acadm, Acap1, Acbd4, Ace3, Acer2, Acer3, Ache, Ccr10, Acox2, Acox3, Acp7, Acsbg2, Acsbg3, Acsf2, Acsf3, Acsm3, Acsm5, Acss2, Actl11, Actl9, Acvr1b,
Acy3, Acyp1, Ada, Adam15, Adamts14, Adamts16, Adamts2, Adamts4, Adarb1, Adck5, Adcy1, Adcy4, Adcy5, Adcy6, Adcyap1r1, Add2, Add3, Adgrf2, Adgrl1, Adh5, Adig, Adipoq, Adora2b, Adra1b, Adra1d,
Adra2b, Adra2c, Adrb3, Aebp1, AF529169, Afap1, Afap1l2, Ago4, Agpat2, Agpat3, Agrn, Ahnak, Ahsg, AI118078, AI463170, AI504432, AI593442, AI848285, Aif1l, Aifm2, Prg3, Aifm3, Ak3, Ak4, Aknad1, Akr7a5,
Aldh1b1, Aldh3a1, Aldh3b2, Aldh3b3, Aldh4a1, Aldh5a1, Alms1, Alppl2, Amer3, Amotl2, Angptl4, Ank, Ankfn1, Ankrd12, Ankrd13b, Ankrd34c, Ankrd35, Ankrd46, Ankrd48, Anpep, Antxr1, Anxa4, Anxa8, Aoc1l1, Aox2,
Ap3b2, Apbb1, Aph1b, Apln, Aplnr, Aplp2, Apobr, Apoc2, Apoc3, Apol9a, Apold1, App, Appl1, Aqp12, Arg2, Arhgap20, Arhgap10, Arhgap22, Arhgap33os, Arhgap39, Arhgap40, Arhgap8, Arhgdig, Arhgef10, Arhgef11,
Arhgef15, Arhgef17, Arhgef19, Arhgef28, Arhgef37, Arhgef39, Arhgef40, Arhgef7, Arid3c, Ark2c, Arl10, Arl13b, Arl4d, Arl5a, Armc12, Armc2, Armh1, Armh3, Arpc5, Arpin, Arsi, Art2b, Dok1, Asap1, Asap2,
Asb2, Ascl4, Asgr1, Aspdh, Asphd2, Aste1, Tat, Atcayos, Atf7, Atg7, Atl2, Atp12a, Atp13a2, Atp13a4, Atp1a1, Atp1b1, Atp23, Atp4a, Atp6v1c2, AU021063, AU021092, AV039307, Avpi1, AW011738, B020004C17Rik,
B3GNT1, B3gnt5, B430212C06Rik, B4galnt4, Baalc, Bace1, Bach2, Bahcc1, Bahd1, Baiap2l1, Banf2, Barhl1, BB014433, BB283400, Bbof1, Bbs12, BC021614, BC021767, BC022687, BC024386, BC030476, BC048502, BC048562, BC048671, BC049352,
BC061194, BC089597, BC096441, Bcam, Bcan, Bcas3os1, Bcl10, Bcl2l11, Bcl6, Bcl6b, Bco1, Bcorl1, Bdh2, Bdkrb2, Begain, Bend5, Bfsp2, Bglap, Bglap2, Bicdl1, Bicdl2, Birc7, Bltp2, Blvrb, Bmal1,
Bmerb1, Bmf, Bmi1, Bmp10, Bmp8a, Bok, Borcs6, Bpifa1, Bpifa2, Bpifa3, Bpifa5, Bpifa6, Bpifb1, Bpifb2, Bpifb3, Bpifb4, Bpifb5, Bpifb6, Bpifb9a, Bpifb9b, Brms1, Brsk1, Brwd1, Bsnd, Bsph2,
Bsx, Btbd17, Btbd7, Btg4, Btnl10, Btnl6, Btnl9, Bvht, C130021I20Rik, C1qc, C1qtnf2, C1qtnf3, C230024C17Rik, C2cd2, C2cd2l, C2cd4c, C3, Ca14, Ca5a, Cables2, Hpca, Cacna1f, Cacna1g, Cacnb1, Cacnb3,
Cacnb4, Cacng2, Cacng3, Cacng4, Cacng5, Cacng7, Calhm1, Calhm2, Calhm5, Caln1, Caly, Camk1, Camk1g, Camk2a, Camk2b, Camk4, Camkk1, Capn1, Capn2, Capn9, Caprin2, Carinh, Carmn, Caskin1, Caskin2,
Casp14, Casr, Castor1, Catsper4, Catsperz, Cbarp, Cbs, Ccbe1, Ccdc102a, Ccdc136, Ccdc159, Ccdc177, Ccdc182, Ccdc40, Ccdc80, Ccdc85b, Cckar, Cckbr, Ccl21a, Ccl4, Ccnd3, Ccnq-ps2, Ccnyl1, Ccpg1, Ccr8,
Ccsap, Cd14, Cd164l2, Cd207, Cd209b, Cd209d, Cd209e, Cd209f, Cd209g, Cd55, Cd59a, Cd63, Cdc25b, Cdc42bpg, Cdc42ep2, Cdcp3, Cdh15, Cdh26, Cdhr3, Cdkl1, Cdrt4, Cdsn, Ceacam15, Ceacam19, Ceacam20,
Ceacam5, Ceacam9, Cebpd, Cela1, Celsr2, Celsr3, Cenpv, Cep131, Cerk, Ces1a, Ces1d, Ces3b, Ces4a, Cetn4, Cfap107, Cfap276, Cfap43, Cfap44, Cfap52, Cfap77, Cfc1, Cfd, Cfi, Cgas, Cgref1,
Cgrrf1, Chat, Chchd10, Chct1, Chgb, Chmp1a, Chmp1b, Chn1, Chpt1, Chrd, Chrm1, Chrna4, Chrna5, Chrnb1, Chst12, Chst4, Chsy1, Cib3, Cib4, Cidea, Ciita, Cimap1c, Cimap1d, Cited1, Cited4,
Ckm, Ckmt1, Cks1brt, Clcf1, Clcn4, Clcnka, Cldn14, Cldn3, Cldn4, Cldn6, Clec16a, Clec2l, Clec2m, Clec4a1, Clec4g, Clgn, Clic5, Clip1, Clk3, Clps, Clpsl2, Clstn1, Clstn3, Cma2, Cmah,
Cmbl, Cmpk2, Cmtm2a, Cmtm4, Cmtm7, Cmtm8, Cndp1, Cnfn, Cnga4, Cngb1, Cnih3, Cnmd, Cnn1, Cnn3, Coasy, Col14a1, Col17a1, Col23a1, Col8a1, Colq, Commd2, Comp, Coprs, Copz2, Coro2b,
Coxfa4l3, Cpa4, Cpeb1, Cpeb2, Cpeb3, Cplx1, Cpm, Cpt1a, Crabp1, Crat, Creb3l3, Creb5, Crh, Crip1, Crx, Cry2, Cryaa, Cryab, Crybb2, Crybg3, Cryzl1, Csad, Csgalnact1, Csrnp1, Csrnp2,
Csrp3, Cst5, Cst6, Cstl1, Gip, Ctf1, Ctnnbl1, Ctsa, Ctsb, Ctsg, Cttnbp2nl, Cuedc1, Cxcl12, Cxcl14, Cxcl16, Cxcl17, Cxcr2, Cxxc4, Cxxc5, Cyb561, Cyfip2, Cygb, CYHR1, Cyp19a1, Ahrr,
Cyp26b1, Cyp2d13, Cyp2d40, Cyp2f2, Cyp2g1, Cyp2j12, Cyp2j13, Cyp2s1, Cyp2u1, Cyp2w1, Cyp3a25, Cyp4a10, Cyp4a12a, Cyp4a12b, Cyp4a29, Cyp4f37, Cyp4f39, Cyp4x1, Cysltr2, Cystm1, Cyth3, D630039A03Rik, D930020B18Rik, D930048N14Rik, Daam2,
Dag1, Dbndd1, Dbndd2, Dbx1, Dcbld1, Dclk3, Dct, Dcun1d2, Ddah1, Decr2, Defa-ps12, Defa17, Defa23, Defa26, Defa27, Defa31, Defa6, Defb1, Defb19, Defb28, Defb47, Defb5, Defb51, Defb52, Defb6,
Defb9, Dek, Dennd2a, Dennd5b, Deptor, Dexi, Dgka, Dgki, Dhrs13, Dhrs2, Dhx8, Dip2a, Dip2b, Diras1, Disc1, Disp2, Dkk3, Dkkl1, Dll1, Dll4, Dlx4os, Dmkn, Dnah5, Dnai2, Dnal4,
Dnmt3b, Dock6, Dock8, Dop1a, Dpep1, Dpep2, Dpf3, Dppa1, Dpy19l3, Dpysl4, Dram1, Drc10, Drc11, Drc11l, Drd4, Dscam, Dtnb, Dubr, Duox1, Duox2, Duoxa1, Dusp14, Dusp16, Dusp26, Dync1h1,
Dysf, E030013I19Rik, E030025P04Rik, E030030I06Rik, E130102H24Rik, E130310I04Rik, E230016K23Rik, E2f5, E330013P04Rik, E330023G01Rik, E330034G19Rik, Ebf4, Ecel1, Echdc2, Eef1a2, Eefsec, Eepd1, Efhd1, Efna3, Efr3b, Egflam, Egr2, Eid2b, Eif1ad3, Eif1ad4,
Eif4a3l1, Eif4ebp1, Elane, Elf5, Ell3, Eln, Elobl, Emc6, Eml1, Emp1, Emp2, Emx1, Enah, Enho, Enpp1, Entpd5, Entpd7, Hlf, Epb41l1, Epb41l2, Epcam, Epcip, Epha2, Epha8, Ephb2,
Ephb3, Ephb4, Erbb3, Erc1, Erg, Erich1, Erich3, Erich4, Ern1, Erv3, Etv4, Etv5, Evc, Evc2, Evpl, Exoc3l4, Exoc6b, Exosc9, Extl1, Eya1, F11r, F2r, F7, Fa2h, Faah, Fabp5,
Fadd, Faf2, Fahd1, Faim, Faim2, Faiml, Fam110a, Fam117a, Fam120b, Fam131b, Fam167a, Fam171b, Fam181a, Fam186a, Fam20a, Fam219aos, Fam221b, Fam222a, Fam243, Fam25a, Fam3b, Fam43b, Fam81a, Fam89a, Fam91a1,
Fbln1, Fbln2, Fbln5, Fbp1, Fbxl16, Fbxo10, Fbxo21, Fbxw10, Fbxw13, Fbxw14, Fbxw16, Fbxw18, Fbxw19, Fbxw24, Fbxw26, Fcamr, Fcgbpl1, Fcgrt, Fchsd1, Fermt1, Ffar3, Fgd1, Fgf14, Fgf9, Fgfr4,
Fgr, Fhdc1, Fhod3, Fibp, Fis1, Fkbp10, Fkbp1b, Flt3, Flvcr2, Fmnl2, Fmnl3, Fn3krp, Fnbp1l, Fndc10, Fndc4, Fndc5, Fndc8, Fos, Fosl2, Foxn2, Foxn4, Foxo1, Foxq1, Frmpd1, Frmpd1os,
Frs2, Frs3, Fscn1, Fscn2, Fsd1, Fshr, Fstl3, Ftcd, Ftdc2, Fus, Fxyd7, Fzd4, G630071F17Rik, Gaa, Gab2, Gabbr1, Gabrp, Azin2, Gal, Gal3st3, Gal3st4, Galm, Galnt14, Galnt15, Galp,
Galr1, Galr3, Gapvd1, Garem2, Garin3, Gbp7, Gchfr, Gdf11, Gfap, Gfod1, Gfpt2, Gfy, Ggt6, Ggt7, Gh, Ghrh, Ghrhr, Gipc3, Gja10, Gja4, Gja5, Gja8, Gjb3, Gk5, Gkap1,
Gkn3, Gldnos, Gli1, Glis1, Glp1r, Glp2r, Glrx2, Gls, Gls2, Glt8d2, Gm10046, Gm10649, Gm10684, Gm10825, Gm10857, Gm10863, Gm11437, Gm11961, Gm11992, Gm13003, Gm13032, Gm13287, Gm13547, Gm14858, Gm15612, Gm15941,
Gm16451, Gm16596, Gm16617, Gm16701, Gm16793, Gm16938, Gm1715, Gm19277, Gm19424, Gm19461, Gm19510, Gm1968, Gm1995, Gm20556, Gm20611, Gm20735, Gm20744, Gm20745, Gm20751, Gm3230, Gm3434, Gm4884, Gm5, Gm5091, Gm5105,
Gm5111, Gm5114, Gm5124, Gm5134, Gm5142, Gm527, Gm5460, Gm5577, Gm5592, Gm5627, Gm5766, Gm6116, Gm6370, Gm6408, Gm6524, Gm7444, Gm8363, Gm904, Gm9899, Gm9920, Gmfb, Gmpr, Gnaz, Gne, Gng13,
Gng8, Golm2, Gorasp1, Gp2, Gp9, Gpat2, Gpat3, Gpc5, Gpd1l, Gphr, Gpr135, Gpr15, Gpr153, Gpr160, Gpr162, Gpr180, Gpr20, Gpr37l1, Gpr61, Gpr83, Gprc5a, Gpsm2, Gpx2, Gramd1b, Grb2,
Grhl1, Grifin, Grik5, Gsap, Gsc, Gsc2, Gsdma2, Gsdma3, Gsdmc, Gsdmc2, Gsdmc3, Gsdmc4, Gsdmcl-ps, Gsdme, Gsn, Gsta1, Gsta13, Gsta3, Gstm1, Gsx2, Gtpbp1, Gtpbp8, Guca1a, Guca2b, Gucy2c,
Gyg1, Gzmd, Gzme, Gzmf, Gzmg, H19, H1f0, H1f10, H1f9, H2-K1, H2-M10.1, H2-M10.2, H2-M10.4, H2-M11, H2-Q1, H2-Q4, H2-T10, H2-T13, H2-T27, H2-T3, H2-T5, H2ac25, H2bc26, H2bc27, Habp4,
Hacd1, Hacd2, Hagh, Hbegf, Hcar1, Hcar2, Hck, Hcrt, Hdac10, Hdac5, Hdac7, Hddc3, Hectd2, Helt, Hey1, Hhex, Hhip, Hhipl1, Hic1, Hic2, Hid1, Higd1b, Higd1c, Hint2, Hip1,
Hk1, Hlx, Hmox2, Hnf1b, Hoatz, Hoxa13, Hoxb3, Hoxd8, Hp, Hpcal1, Hpcal4, Hr, Hrc, Hrh3, Hrk, Hs1bp3, Hs3st1, Hs3st3b1, Hs6st1, Hsd11b2, Hsd17b1, Hsd3b4, Hspa12b, Hspa4l, Hspb2,
Hspb7, Htr1d, I730028E13Rik, Ica1l, Icosl, Id1, Id2, Idh2, Iffo2, Ifitm3, Ifitm6, Ifitm7, Ifna11, Ifna12, Ifna15, Ifna9, Ifnl2, Igf1, Igfbp1, Igfbp2, Igfbp4, Igfbp5, Igfbp6, Igfbpl1, Igll1,
Iglon5, Igsf3, Ihh, Iho1, Il11ra2, Il11ra3, Il12b, Il17b, Il17d, Il17rd, Il1rap, Il20, Il22, Il22ra1, Il27, Il3, Il5, Il6st, Il9, Impdh1, Inca1, Inmt, Inpp4a, Insrr, Insyn1,
Iqcf4, Iqcg, Iqcm, Iqgap2, Iqsec2, Irf8, Islr2, Itga5, Itga8, Itgam, Itgb3, Itgb5, Itln1, Itpka, Itsn1, Jak2, Jmy, Josd1, Jph4, Kcna10, Kcna2, Kcna3, Kcnab3, Kcnc3, Kcne1,
Kcne2, Kcng4, Kcnh1, Kcnh2, Kcnh3, Kcnh4, Kcnh6, Kcnj10, Kcnj15, Kcnj4, Kcnj5, Kcnj6, Kcnj9, Kcnk1, Kcnk10, Kcnk16, Kcnk18, Kcnk3, Kcnk4, Kcnmb4, Kcnt1, Kctd19, Kctd6, Kdelr3, Kdm5b,
Keap1, Kif1b, Kif1c, Kif3a, Kif4-ps, Kif6, Kirrel2, Kirrel3, Kiss1r, Klc2, Klc3, Klf1, Klhdc7a, Klhl10, Klhl21, Klhl22, Klhl26, Klhl36, Klhl38, Klhl40, Klhl8, Klk1, Klk1b11, Klk1b16, Klk1b21,
Klk1b22, Klk1b24, Klk1b26, Klk1b27, Klk1b7-ps, Klk1b8, Klk4, Klk5, Klk6, Klk7, Klk8, Klk9, Klra2, Mafa, Kndc1, Krt26, Krt28, Krt79, Krtap10-22, Krtap10-33, Krtap31-1, Krtap4-22, Krtap9-1, Krtap9-21, Krtap9-3,
Krtap9-5, Krtdap, Kyat1, Kyat3, Lactbl1, Lad1, Lama5, Lamp1, Laptm4b, Large2, Lats2, Lbhd2, Lcn2, Lcn8, Lctl, Ldb3, Ldc1, Ldlrad2, Ldlrad3, Lef1, Lgalsl2, Lhfpl4, Lhfpl5, Liat1, Lima1,
Lipe, Lmf1, Lmln, Lmna, Lmntd1, Lmo1, Lmod1, Loxl3, Lpo, Lpp, Lppos, Lrrn4, Lrcol1, Lrfn1, Lrp11, Lrp4, Lrp5, Lrrc2, Lrrc23, Lrrc3, Lrrc36, Lrrc37, Lrrc38, Lrrc4b, Lrrc75b,
Lrrc8b, Lrrc8e, Lrrfip1, Lrrn2, Lsm14b, Ltbp1, Ltbp4, Ltc4s, Ly6g6f, Lyg1, Lynx1, Lyrm7os, Lysmd2, Lyz1, Lyz2, Lyz3, Lztr1, Lzts1, Lzts2, Lzts3, Macf1, Mafb, Magi3, Majin, Mall,
Maml3, Man1c1, Map1a, Map3k12, Map3k9, Gck, Map6, Mapk13, Mapkapk3, Mapre1, Mapre3, Mapt, Marchf3, Marchf5, Marchf8, Marchf9, Marcksl1, Mark3, Mas1, Masp1, Mast1, Matn1, Mb, Mboat1, Mboat2,
Mc1r, Mc3r, Mchr1, Mcpt-ps1, Mcpt4, Mcpt9, Mcrip2, Mctp2, Mcu, Mcub, Mcur1, Mdfi, Mdh2, Mecr, Med31, Medag, Mefv, Megf11, Mei1, Meox1, Mertk, Met, Metrnl, Mex3a, Mfap4,
Mfhas1, Mfsd6, Mgat4e, Mgat4f, Mgat5b, Mgrn1, Mical3, Mier2, Mindy4, Mir101a, Mir1199, Mir124a-1, Mir124a-3, Mir129-1, Mir132, Mir147, Mir1946a, MIR1965, Mir1a-1, Mir208a, Mir208b, Mir212, Mir28b, Mir3063, Mir3065,
Mir3073a, Mir3083, Mir3085, Mir3089, Mir3093, Mir3100, Mir3107, Mir499, Mir5108, Mir5112, Mir5135, Mir574, Mir683-1, Mir683-2, Mirlet7b, Mirt2, Misp, Mllt1, Mlxipl, Mmp11, Mmp9, Mos, Mogat1, Mogat2, Mok,
Mon1a, Mon1b, Morc2b, Morn3, Mpp7, Mprip, Mpzl1, Mrgpra1, Mrgpra2a, Mrgpra9, Mrgprb1, Mrgprb2, Mrgprd, Mrgprf, Mrgprg, Mrgprh, Mrgprx2, Mroh1, Mroh4, Mrps5, Mms19, Msi1, Msln, Mslnl, Msmb,
Mst1r, Msx1os, Mag, Mtss1, Mturn, Muc1, Muc13, Muc2, Muc4, Muc6, Mug1, Mug2, Mug3-ps, Mvb12b, Mxd1, Mybl1, Myh11, Myh13, Myh4, Myh7, Myl7, Mylk2, Mymx, Myo6, Myo7b,
Myof, Myoz3, Mzf1, N28178, N4bp3, Nab2, Nacc2, Naglu, Nanos1, Napb, Nars1, Nat8f7, Ncald, Ncan, Ncapd3, Nccrp1, Nckap1, Nckap5, Ncmap, Ncoa2, Ndrg1, Nectin1, Nefh, Nek11, Nell1,
Neu2, Neu4, Neurl2, Neurl4, Neurod2, Neurog1, Neurog3, Nfasc, Nfatc4, Nfe2, Nfe2l3, Nfic, Nfix, Nfkb1, Nfyc, Ngfr, Nherf2, Nhlrc4, Nhsl3, Niban2, Nkain1, Nkain3, Nkapl, Nkd1, Nkx1-2,
Nkx2-6, Nlrp14, Nlrp2, Nlrp3, Nlrp6, Nlrp9b, Nlrp9c, Nme4, Nmnat2, Nmur1, Noc3l, Nod1, Nol4l, Nos1ap, Notch1, Notch3, Notum, Npc1l1, Npdc1, Npl, Nploc4, Nprl3, Npy4r, Nr0b2, Nr1d1,
Nr1d2, Nr1h3, Nr1i2, Nr1i3, Nr2e1, Nr3c2, Nr4a1, Nr4a3, Nrarp, Nrbp2, Nrcam, Nrgn, Nron, Nrsn2, Nrtn, Nsfl1c, Nsg2, Nt5c, Nt5dc2, Ntn3, Ntn4, Ntng2, Ntpcr, Ntrk1, Ntsr2,
Nuak2, Nubp1, Nudcd3, Nudt15, Nudt18, Nup210, Nutm2, Nwd1, Nxn, Nxnl1, Nxnl2, Oas1h, Oas3, Oasl2, Obox5, Obox6, Obp2a, Obp2b, Ocln, Odad1, Odad4, Ogdhl, Olfml2b, Olfr100, Omp,
Omt2a, Ooep, Opcml, Opn4, Oprd1, Oprl1, Or10ab4, Or10ak12, Or10ak14, Or10ak9, Or10c1, Or10g3b, Or10h28, Or10h5, Or10p22, Or10v5, Or11g2, Or11g24, Or11g25, Or11g26, Or11g27, Or11h4, Or11j4, Or12d2, Or13a1,
Or13a18, Or13a25, Or13a28, Or13c7d, Or13p3, Or13p4, Or13p8, Or1ab2, Or1e35, Or1f12, Or1i2, Or1j19, Or1j20, Id3, Or1l8, Or1x2, Or2ad1, Or2h1, Or2h2c, Or2v2, Or2y14, Or2y1e, Or2y1f, Or2y1g, Or3a4,
Or4b1d, Or4f15, Or4f57, Or4f60, Or4f61, Or4f62, Or4q3, Or4x11, Or4x13, Or4x15, Or4x18, Or4x6, Or51a39, Or51e1, Or52b2, Or52k2, Or5ak22, Or5e1, Or5p5, Or5p59, Or5p6, Or5p62, Or6e1, Or6s1, Or7a36,
Or7a37, Or7a39, Or7c74, Or8s8, Ormdl3, Osbp2, Osbpl3, Osbpl6, Osmr, Otud1, Otulinl, P2rx4, P2ry2, P3h3, P4ha2, P4ha3, Pabpc1l, Pacs2, Pacsin3, Padi3, Pak6, Pald1, Palm, Palm3, Pals2,
Pamr1, Pank1, Panx2, Pag1, Papss2, Paqr3, Pard6b, Parp16, Parvb, Pate1, Pate11, Pate14, Pate8, Patz1, Pax1, Pax1dt, Pax2, Pax4, Pax6, Pax6os1, Pax7, Pax8, Pcdh12, Pcdhb10, Pcdhb12,
Pcdhb13, Pcdhb2, Pcdhb6, Pcdhb7, Pcdhb9, Pced1b, Pcgf2, Pcnx2, Pcp4, Pcsk2os1, Pcsk2os2, Pcyt1a, Pde6g, Pdgfc, Pdgfra, Pdgfrb, Pdilt, Pdlim1, Pdrg1, Pdxk-ps, Pdzd9, Pear1, Pebp1, Pebp4, Penk,
Per1, Pfkl, Pgap1, Pgap3, Pgap6, Pgbd5, Ggt1, Pglyrp1, Pglyrp4, Phactr1, Phactr2, Phc1, Pheta2, Phf8l, Phlda3, Phldb1, Phospho1, Pi16, Pianp, Pierce2, Pigr, Pik3c2a, Pik3cb, Pik3r5, Pilrb1,
Pilrb2, Pip5k1b, Pitpnc1, Pkdrej, Pkp3, Pla2g10os, Pla2g3, Pla2g5, Plat, Plbd2, Plcd3, Plcl1, Plcxd1, Pld2, Plekha6, Plekha7, Plekhb1, Plekhd1, Plekhf1, Plekhg3, Plekhg5, Plekhg6, Plekhh1, Plekhh3, Plekho1,
Plin5, Plk5, Pllp, Plod1, Plpp2, Plpp4, Pltp, Plvap, Plxna4, Plxnb1, Plxnd1, Pm20d1, Pm20d2, Pnma8a, Pnma8b, Pnpla1, Podn, Podnl1, Pofut2, Poglut1, Pole, Polr2f, Polr2l, Pou4f1, Ppa1,
Ppl, Ppm1e, Ppp1r13b, Ppp1r3b, Ppp2r2cos, Ppp2r5c, Ppp3ca, Ppp4r4, Ppt2, Pramel15, Prkaa2, Prkab2, Prkag3, Prkar2a, Prkar2b, Prkca, Prkch, Prkcz, Prlh, Prm1, Prm2, Prm3, Prmt8, Proca1, Prodh,
Pros1, Proz, Prph2, Prph, Prpsap1, Prr23a4, Prrg4, Prss16, Prss21, Prss22, Prss23, Prss27, Prss28, Prss29, Prss34, Prss36, Prss38, Prss39, Prss43, Prss46, Prss54, Prss56, Prss57, Psca, Psg20, Psg21,
Psma7, Psmb11, Pstpip2, Ptchd3, Ptgis, Ptk2, Ptms, Ptov1, Ptp4a3, Ptpa, Ptpn18, Ptprf, Ptprh, Ptprn, Ptprn2, Ptpru, Purg, Pwwp3a, Pxmp2, Qrich2, R3hcc1l, R3hdm4, R3hdml, Rab11fip4, Rab34,
Rab3ip, Rab40b, Rab4a, Rabep1, Rai14, Ralgps1, Ramp1, Rap1b, Rap1gap, Rap2a, Rapgef3, Raph1, Rapsn, Rarg, Rasa2, Rasa4, Rasal2, Rasgef1b, Rasl12, Rb1, Rbm25, Rbm38, Rbms1, Rbpms2, Rcan3,
Rcl1, Rdh18-ps, Rdh19, Rdh7, Rdh8, Reck, Reep1, Reep4, Reep6, Reg4, Rell1, Reps2, Resp18, Retn, Rfk, Rgcc, Rgl1, Rgs10, Rgs11, Rgs12, Rgs7, Rgs8, Rgs9, Rhbdf1, Rhd,
Rhpn1, Rictor, Rilpl1, Ripor1, Rln1, Rn4.5s, Rnase13, Rnd1, Rnd2, Rnd3, Rnf122, Rnf145, Rnf157, Rnf207, Rnf224, Rnpepl1, Ro60, Robo3, Ror2, Rpl17, Rpl19, Rpl26, Rpl38, Rragd, Rras2,
Rsph1, Rspo1, Rspo4, Rtbdn, Rtn4rl1, Rtn4rl2, Rtp2, Rtp3, Rtp4, Runx2, Rusc2, Rxfp3, Ryr1, S100a16, S100a4, S100a7a, Cabp1, S100z, S1pr2, Saa2, Sack1a, Sacs, Sall2, Samd10, Samd4,
Sap30l, Sapcd2, Sarm1, Saxo4, Sbp, Sbpl, Scamp5, Scara3, Scarf2, Scarletltr, Sccpdh, Scd4, Scgb1b27, Scgb2b24, Scgb2b26, Scgb3a1, Scgn, Scn10a, Scn2b, Scn4a, Scn4b, Scn5a, Scn8a, Scnn1a, Scnn1g,
Scpep1, Sctr, Sdc3, Sec14l1, Selenbp1, Sema4a, Sema4b, Sema4c, Sema5a, Septin12, Septin14, Septin8, Serf1, Serf2, Serinc5, Serpina3a, Serpina3b, Serpina3j, Serpina3n, Serpinb12, Serpinb3b, Serpine2, Sertm1, Sfmbt1, Sfrp2,
Sfxn1, Sfxn3, Sfxn5, Sgcd, Sgk3, Sgsh, Sgsm2, Sh3pxd2b, Shank1, Shf, Shfl, Shisa2, Shisa5, Shisal1, Shisal2a, Shisal2b, Shmt1, Shox2, Siglece, Sigmar1, Simc1, Sirt4, Six3os1, Skor2, Skp1,
Slamf1, Slc10a6, Slc12a4, Slc12a7, Slc15a1, Slc16a10, Slc16a14, Slc16a3, Slc16a5, Slc16a8, Slc22a17, Slc22a6, Slc23a3, Slc23a4, Slc25a33, Slc25a35, Slc25a48, Slc26a10, Slc26a11, Slc26a9, Slc27a4, Slc27a5, Slc28a1, Slc28a2b, Slc29a1,
Slc30a2, Slc30a3, Slc30a4, Slc31a2, Slc34a3, Slc35d3, Slc35e4, Slc35g3, Slc36a1os, Slc38a5, Slc41a2, Slc44a1, Slc44a5, Slc46a2, Slc47a1, Slc47a2, Slc49a3, Slc49a4, Slc4a1, Slc4a11, Slc4a3, Slc4a5, Slc4a8, Slc4a9, Slc51a,
Slc5a1, Slc5a10, Slc5a11, Slc5a2, Slc5a3, Slc5a4a, Slc5a4b, Slc60a1, Slc66a1, Slc67a1, Slc6a19os, Slc6a7, Slc7a8, Slc9a3, Slc9a5, Slc9b2, Slc9d1, Slco2a1, Slco2b1, Slfn4, Slfn5os, Slfn8, Slpi, Slurp2, Smagp,
Smbd1, Smim1, Smim14, Smim23, Smkr1-ps, Smok2a, Smok3b, Smox, Smpd5, Smpdl3b, Smtn, Smu1, Smurf2, Sncb, Snhg11, Snhg18, Snhg7, Snph, Sntb2, Snx24, Snx29, Snx31, Snx8, Socs3, Socs5,
Socs7, Sorl1, Sost, Sox6, Sp7, Spag11a, Spag11b, Spata13, Spata18, Spata19, Spata20, Spata21, Spata22, Spata31d1b, Spata31d1d, Spata31e4, Spata32, Spata33, Spata6l, Spatc1, Spatc1l, Spdya, Spdye4a, Spem2, Sphk1,
Spidr, Spink4, Spink8, Spint1, Spire2, Spmip4, Spmip6, Spns2, Spns3, Spon1, Spp2, Sppl3, Spry4, Spryd7, Spsb4, Sptbn4, Sqor, Srcin1, Srd5a1, Srxn1, Ss18l1, Sst, Sstr3, Ssu2, Ssx2ip,
Ssxb1, Ssxb2, St6gal1, St6galnac1, St6galnac2, St6galnac3, St6galnac5, St8sia2, St8sia5, Stambp, Stard13, Stat1, Stbd1, Stfa2, Stfa2l1, Stim1, Stmn1, Stmn3, Stmnd1, Ston2, Stox1, Stpg3, Stra6l, Strip2, Stx1a,
Stx2, Stx8, Stxbp2, Stxbp5l, Sult4a1, Sult5a1, Sun3, Svop, Svs3a, Svs3b, Swsap1, Sycp2, Syn1, Sync, Syngr1, Syngr3, Sypl2, Syt14, Syt15, Syt5, Syt8, T, Tacc2, Tacr1, Taf1c,
Tafa3, Tango2, Taok3, Tas1r2, Tax1bp3, Tbc1d14, Tbc1d16, Tbc1d2, Tbc1d24, Tbc1d2b, Tbc1d9, Tbkbp1, Tbx10, Tbx21, Tbx4, Tcf12, Tcf7, Tcl1, Tcl1b1, Tcl1b2, Tcl1b3, Tcl1b4, Tcl1b5, Tcn2, Tdpoz1,
Tdpoz2, Tdrp, Tead3, Tecta, Tedc1, Teddm1a, Teddm2, Teddm3, Tekt3, Tent5b, Tesc, Tex12, Tex19.2, Tex2, Tex46, Tex48, Tex55, Tfap4, Tfcp2, Tfcp2l1, Tfdp2, Tfeb, Tff2, Tff3, Tg,
Tgfb3, Tgfbr1, Tgm5, Th, Thbs3, Them5, Thra, Thrb, Thtpa, Tiam2, Tifa, Timd7-ps, Tlcd3a, Tlcd3b, Tll2, Tlr12, Tm6sf1, Tmc5, Tmco5a, Tmed11, Tmed9, Tmem100, Tmem108, Tmem117, Tmem119,
Tmem121b, Tmem130, Tmem151a, Tmem151b, Tmem158, Tmem163, Tmem165, Tmem167b, Tmem181a, Tmem184a, Tmem184b, Tmem205, Tmem238, Tmem25, Tmem278, Tmem45a2, Tmem51, Tmem51os1, Tmem52, Tmem53, Tmem63a, Tmem64, Tmem97, Tmem98, Tmod1,
Tmprss13, Tmprss2, Tmprss3, Tmprss5, Tmt1a3, Tmtc4, Tmub1, Tnfrsf17, Tnfrsf22, Tnfrsf25, Tnfsf12, Tnfsf13, Tnn, Tnnc2, Tnrc18, Tomm6, Tox, Tpcn1, Tph2, Tpsb2, Tpsg1, Tpst2, Treh, Trh, Trib1,
Trim15, Trim16, Trim2, Trim25, Trim7, Trim9, Triobp, Troap, Trp73, Trpm1, Trpm2, Trpm4, Tshr, Tsks, Tspan10, Tspan11, Tspan15, Tspan17, Tspan18, Tspan33, Tspan4, Tssk1, Ttbk2, Ttc16, Ttc21a,
Ttc22, Ttc24, Ttc34, Ttc39c, Ttc9b, Ttf1, Ttl, Ttll9, Ttyh3, Tuba4a, Tubb2a, Tubb3, Tubb6, Tubgcp3, Tulp4, Tunar, Ubash3a, Ube2d1, Ube2o, Ube2q2, Ube2q2l, Ube2w, Ube3d, Ubl4b, Ugdh,
Ugp2, Ugt1a10, Ulk2, Umodl1, Unc119b, Unc45a, Unc45b, Unc5cl, Upk3a, Uqcc2, Uqcc5, Usp17lc, Usp37, Usp6nl, Utp23, Uts2, Uts2r, Vac14, Vamp1, Vamp2, Vamp5, Vat1, Vax2, Vax2os, Vipr2,
Vmn1r229, Vmn1r230, Vmn1r234, Vmn1r235, Vmn1r237, Vmn1r240, Vmn1r42, Vmn1r46, Vmn1r53, Vmn1r56, Vmn1r60, Vmn1r61, Vmn1r63, Vmn1r65, Vmn1r87, Vmn2r11, Vmn2r117, Vmn2r18, Vmn2r20, Vmn2r21, Vmn2r80, Vmn2r81, Vpreb1a, Vps26b, Vps8,
Vrk1, Vrtn, Vsig10, Vstm5, Vsx2, Vwa5b2, Wap, Wdr47, Wdr54, Wfikkn2, Wfs1, Wif1, Wipf1, Wipi1, Wnt10b, Wnt11, Wnt7a, Wnt7b, Wnt8b, Wnt9a, Wnt9b, Wrn, Wwc1, Wwc2, Wwox,
Wwp2, Xbp1, Xylt1, Xylt2, Zbtb4, Zbtb48, Zbtb8a, Zc2hc1c, Zfhx2, Zfhx2os, Zfhx3, Zfp108, Zfp174, Zfp3, Zfp329, Zfp354a, Zfp354b, Zfp354c, Zfp358, Zfp366, Zfp385a, Zfp385c, Zfp442, Zfp488, Zfp532,
Zfp572, Zfp583, Zfp593, Zfp616, Zfp618, Zfp623, Zfp629, Zfp637, Zfp641, Zfp647, Zfp648, Zfp661, Zfp663, Zfp664, Zfp667, Zfp688, Zfp691, Zfp692, Zfp697, Zfp707, Zfp735, Zfp786, Zfp850, Zfp879, Zfp941,
Zfp957, Zfp964, Zg16, Zhx1, Zmiz1, Zmynd10, Znrf3, Zp1, Zp2, Zranb2, Zscan5b, Zswim5
